Organism: Rattus norvegicus
Source: Gene Ontology annotations
Aspect: biological process
Evidence codes: ISO sequence orthology

Genes annotated directly (2):
- Cobl (cordon-bleu WH2 repeat protein): involved in, ISO
- Foxb1 (forkhead box B1): involved in, ISO

Genes annotated directly: acts upstream of or within, ISO (4):
Cby1 Dzip1l Ferd3l Stil

Further genes annotated to more specific terms (4):
- Cdk20 (cyclin-dependent kinase 20)
- Gli2 (GLI family zinc finger 2)
- Ift38 (intraflagellar transport 38)
- Nodal (nodal growth differentiation factor)

GO term: floor plate development
The progression of the floor plate over time from its initial formation until its mature state.
Identifier: GO:0033504
Parent terms: is a animal gross anatomical part developmental process; part of neural tube development
Child terms with annotated genes: floor plate morphogenesis (4)
